Organism: Mus musculus
Source: miEAA, NPInter mature

microRNAs (56):
- mmu-miR-101a-3p
- mmu-miR-101b-3p
- mmu-miR-1187
- mmu-miR-129-2-3p
- mmu-miR-144-3p
- mmu-miR-150-3p
- mmu-miR-151-3p
- mmu-miR-154-3p
- mmu-miR-183-3p
- mmu-miR-191-3p
- mmu-miR-1970
- mmu-miR-199a-3p
- mmu-miR-218-2-3p
- mmu-miR-23a-3p
- mmu-miR-23b-3p
- mmu-miR-290a-3p
- mmu-miR-292a-3p
- mmu-miR-293-3p
- mmu-miR-294-3p
- mmu-miR-297a-3p
- mmu-miR-297b-3p
- mmu-miR-297c-3p
- mmu-miR-302c-3p
- mmu-miR-323-3p
- mmu-miR-335-3p
- mmu-miR-338-3p
- mmu-miR-369-3p
- mmu-miR-380-3p
- mmu-miR-381-3p
- mmu-miR-411-3p
- mmu-miR-421-3p
- mmu-miR-434-3p
- mmu-miR-466a-3p
- mmu-miR-466b-3p
- mmu-miR-466c-3p
- mmu-miR-466d-3p
- mmu-miR-466e-3p
- mmu-miR-466f-3p
- mmu-miR-466h-5p
- mmu-miR-466j
- mmu-miR-467a-3p
- mmu-miR-467b-3p
- mmu-miR-467d-3p
- mmu-miR-467e-3p
- mmu-miR-467f
- mmu-miR-467g
- mmu-miR-467h
- mmu-miR-488-3p
- mmu-miR-547-3p
- mmu-miR-599
- mmu-miR-669f-3p
- mmu-miR-669m-3p
- mmu-miR-686
- mmu-miR-763
- mmu-miR-7a-1-3p
- mmu-miR-9-3p

microRNA set: Slc38a2
